UDP-glucosylation
Macaca mulatta, Gene Ontology annotations

The covalent attachment of a UDP-glucose residue to a substrate molecule.

Identifier: GO:0097359
Parent terms: is a UDP-alpha-D-glucose metabolic process
Aspect: biological process
Evidence codes: IEA electronic annotation

Genes annotated directly (2):
- UGGT1 (UDP-glucose glycoprotein glucosyltransferase 1): involved in, IEA
- UGGT2 (UDP-glucose glycoprotein glucosyltransferase 2): involved in, IEA
